# miR-142-5p (seed AUAAAGU)

Organism: Homo sapiens
Source: TargetScanHuman 8.0
Method: default predictions from seed matches in 3' UTRs; a lower score predicts stronger repression

Members: hsa-miR-142-5p CAUAAAGUAGAAAGCACUACU; hsa-miR-5590-3p AAUAAAGUUCAUGUAUGGCAA

Cumulative weighted context++ score -0.4 or lower (20):
HERPUD1, MAL, MYL12A, ATXN7L2, HSD11B1, CAPN10, HOXD8, PLEKHA3, MAL2, LEPROT, TCF21, ARSJ, UBE2D1, KGD4, TVP23B, CCNG2, RP11-176H8.1, GRIK1-AS2, CNEP1R1, ZFPM2

Score from -0.4 to -0.2 (101):
- KIAA1328 (KIAA1328)
- CACNG7 (calcium voltage-gated channel auxiliary subunit gamma 7)
- IGF2BP3 (insulin like growth factor 2 mRNA binding protein 3)
- EPAS1 (endothelial PAS domain protein 1)
- COX7B (cytochrome c oxidase subunit 7B)
- S1PR1 (sphingosine-1-phosphate receptor 1)
- SRI (sorcin)
- VMP1 (vacuole membrane protein 1)
- SIRT7 (sirtuin 7)
- LPP (LIM domain containing preferred translocation partner in lipoma)
- ADGRB3 (adhesion G protein-coupled receptor B3)
- RPN2 (ribophorin II)
- SUPT20H (SPT20 homolog, SAGA complex component)
- IRF9 (interferon regulatory factor 9)
- SLC26A3 (solute carrier family 26 member 3)
- PLAAT3 (phospholipase A and acyltransferase 3)
- DNAJC7 (DnaJ heat shock protein family (Hsp40) member C7)
- RHOT1 (ras homolog family member T1)
- CHSY3 (chondroitin sulfate synthase 3)
- NCKAP1 (NCK associated protein 1)
- TOR1A (torsin family 1 member A)
- LRP12 (LDL receptor related protein 12)
- NT5C1B (5'-nucleotidase, cytosolic IB)
- RHOC (ras homolog family member C)
- TRPC3 (transient receptor potential cation channel subfamily C member 3)
- CUL2 (cullin 2)
- NT5C1B-RDH14 (NT5C1B-RDH14 readthrough)
- SOCS1 (suppressor of cytokine signaling 1)
- EMC4 (ER membrane protein complex subunit 4)
- EDNRB (endothelin receptor type B)
- HNRNPH3 (heterogeneous nuclear ribonucleoprotein H3)
- CDK5 (cyclin dependent kinase 5)
- RNH1 (ribonuclease/angiogenin inhibitor 1)
- SUMO2 (small ubiquitin like modifier 2)
- APBB3 (amyloid beta precursor protein binding family B member 3)
- H1-0 (H1.0 linker histone)
- H3-3A (H3.3 histone A)
- BCLAF3 (BCLAF1 and THRAP3 family member 3)
- CBX3 (chromobox 3)
- MSH6 (mutS homolog 6)
- GLB1L (galactosidase beta 1 like)
- SELENOT (selenoprotein T)
- SGCE (sarcoglycan epsilon)
- PRNP (prion protein (Kanno blood group))
- BTBD10 (BTB domain containing 10)
- RAP1A (RAP1A, member of RAS oncogene family)
- MYF5 (myogenic factor 5)
- RCN2 (reticulocalbin 2)
- ACTN4 (actinin alpha 4)
- UCHL3 (ubiquitin C-terminal hydrolase L3)
- TAFA1 (TAFA chemokine like family member 1)
- CBLN4 (cerebellin 4 precursor)
- PRPF40A (pre-mRNA processing factor 40A)
- ZNF777 (zinc finger protein 777)
- DUSP2 (dual specificity phosphatase 2)
- CD69 (CD69 molecule)
- DDHD1 (DDHD domain containing 1)
- FCHO1 (FCH and mu domain containing endocytic adaptor 1)
- LDB2 (LIM domain binding 2)
- NFE2L2 (NFE2 like bZIP transcription factor 2)
- SLC18A2 (solute carrier family 18 member A2)
- MED28 (mediator complex subunit 28)
- GNG13 (G protein subunit gamma 13)
- ELAVL2 (ELAV like RNA binding protein 2)
- RHOA (ras homolog family member A)
- ITGAV (integrin subunit alpha V)
- LMX1A (LIM homeobox transcription factor 1 alpha)
- CIBAR1 (CBY1 interacting BAR domain containing 1)
- LHFPL3 (LHFPL tetraspan subfamily member 3)
- ASCL1 (achaete-scute family bHLH transcription factor 1)
- RWDD4 (RWD domain containing 4)
- TMEM54 (transmembrane protein 54)
- ZFPL1 (zinc finger protein like 1)
- LTAP1 (lipid transport auxiliary protein 1)
- KLF10 (KLF transcription factor 10)
- MED17 (mediator complex subunit 17)
- CWC22 (CWC22 spliceosome associated protein)
- PTP4A1 (protein tyrosine phosphatase 4A1)
- PRDM8 (PR/SET domain 8)
- ATP2C1 (ATPase secretory pathway Ca2+ transporting 1)
- SIVA1 (SIVA1 apoptosis inducing factor)
- DDX5 (DEAD-box helicase 5)
- SERP1 (stress associated endoplasmic reticulum protein 1)
- VPS54 (VPS54 subunit of GARP complex)
- NPAS4 (neuronal PAS domain protein 4)
- TAF10 (TATA-box binding protein associated factor 10)
- DIAPH3 (diaphanous related formin 3)
- STC1 (stanniocalcin 1)
- LHX8 (LIM homeobox 8)
- WWP1 (WW domain containing E3 ubiquitin protein ligase 1)
- RAB6B (RAB6B, member RAS oncogene family)
- RERG (RAS like estrogen regulated growth inhibitor)
- ACTC1 (actin alpha cardiac muscle 1)
- TMEM38B (transmembrane protein 38B)
- RWDD2A (RWD domain containing 2A)
- CDC37L1 (cell division cycle 37 like 1, HSP90 cochaperone)
- NALF1 (NALCN channel auxiliary factor 1)
- ZDHHC20 (zDHHC palmitoyltransferase 20)
- UBE2E3 (ubiquitin conjugating enzyme E2 E3)
- GINM1 (glycosylated integral membrane protein 1)
- MARCHF2 (membrane associated ring-CH-type finger 2)

Score weaker than -0.2, or not scored (828):
ABCA1, ABCC5, ABCD2, ABCG4, ABHD5, ACADSB, ACIN1, ACKR3, ACTR3, ACTR8, ACTRT3, ADAM12, ADAMTS1, ADAMTS5, ADGRD1, ADGRL3, AFF4, AHR, AKAP11, AKAP5, ALAS1, ALCAM, ALG3, ALS2, ALX4,
AMMECR1, ANKIB1, ANKRD12, ANKRD17, ANKRD27, ANKRD29, ANKRD33B, APLN, APPBP2, APPL1, ARHGAP19-SLIT1, ARHGAP35, ARHGEF12, ARHGEF40, ARHGEF6, ARID1A, ARID1B, ARID2, ARK2C, ARL4A, ARMC10, ARMC8, ARPP19, ARRDC3, ASXL2,
ATF6, ATF7IP2, ATG16L1, ATG2B, ATG7, ATL3, ATOH1, ATP13A3, ATP1B1, ATP2B4, ATP7A, ATXN1, AZIN1, B4GALT4, BAMBI, BAZ2A, BBX, BCOR, BDH1, BECN1, BET1, BHLHE41, BLCAP, BLTP3B, BMP2,
BMP2K, BMPR1A, BNC2, BNIP2, BOD1L1, BRD1, BRPF3, BRWD1, BRWD3, BTBD1, BTBD7, BTG1, BTG3, BZW1, C11orf87, C21orf91, C2CD2, C3orf70, C6orf62, CA5B, CACNA1B, CADM1, CADM2, CADM3, CALM1,
CALN1, CAMK2A, CAMSAP2, CAPN7, CARM1, CASD1, CASK, CAST, CAV2, CBLB, CCDC92, CCND1, CCNT2, CD274, CD302, CDC25A, CDC34, CDC42EP3, CDH24, CDK17, CDK6, CDON, CDYL, CEBPD, CELF5,
CELSR1, CENPP, CEP128, CEP170, CEP97, CERCAM, CHD9, CHIC1, CHRM2, CIC, CILK1, CIT, CLCN5, CLOCK, CLSTN2, CNNM2, CNNM4, CNTN1, CNTNAP2, COG3, CPEB2, CPEB3, CPSF6, CREBRF, CRPPA,
CRY2, CSMD3, CTDSPL2, CTSA, CUL4A, CUL4B, CWC25, CXCL14, CYP26B1, CYRIB, DAB1, DACH1, DBNL, DCAF12, DCAF5, DCHS1, DCTN6, DDI2, DEK, DERL2, DHX35, DHX40, DIAPH2, DIDO1, DIO2,
DIPK2A, DLD, DLG1, DLG2, DLX3, DMD, DNAJC28, DNAL1, DNLZ, DNMT1, DORIP1, DRC5, DRD1, DSG4, DSTYK, DTL, EBF3, EEF2K, EFCAB14, EFNA5, EGLN3, EGR2, EGR3, EHD4, EIF4E3,
EIF5B, ELAVL4, ELOC, ELP4, ELP5, ENPP5, ENTPD1, ENTREP2, EPN2, ERN1, ETV1, EXOC5, EYA4, F2RL1, FAM107B, FAM124B, FAM131B, FAM162B, FAM168A, FAM171B, FAM199X, FAM219B, FAM89A, FAM91A1, FANCM,
FBLN7, FBRSL1, FBXL3, FBXO21, FBXO3, FBXO30, FBXO38, FCHO2, FEM1C, FGD4, FGD5, FGF12, FGF16, FGF7, FGG, FIGN, FIP1L1, FMR1, FNIP1, FOS, FOXJ2, FOXP1, FP15737, FRMD5, FRZB,
FSD2, FSTL4, FZD7, G3BP1, GADD45GIP1, GALNT15, GARRE1, GAS7, GATA3, GCC2, GDF11, GDNF, GEMIN8, GK, GLCE, GLUD2, GOPC, GOSR1, GPATCH2L, GPN2, GPR26, GPR37, GPR6, GPR75, GRIN2B,
GRSF1, GRWD1, GSK3B, GTF3C2, GUCY1B1, GXYLT1, HAS3, HDLBP, HECA, HECW2, HEPACAM, HERC3, HGF, HHIP, HIPK1, HIPK2, HIVEP2, HLTF, HMGCLL1, HMGCS1, HMGN5, HNRNPU, HOXA10, HOXB2, HOXC12,
HOXD11, HRK, HS2ST1, HS3ST3A1, HSDL1, HSPA13, HSPA4L, HSPA8, HTR2A, HYCC1, ID2, IER5L, IFFO2, IGF1, IGSF10, IL18BP, IL6ST, INTU, IPO5, IQCJ-SCHIP1, IRF2BPL, ISM2, ISY1-RAB43, ITGB8, JAK1,
JARID2, JCAD, JMJD1C, JPT1, KAT6B, KCNA4, KCNB1, KCNE3, KCNJ10, KCNJ3, KCNJ6, KCNK1, KCNMB3, KCNQ3, KCNRG, KCTD12, KIAA1671, KICS2, KIT, KITLG, KLF11, KLHL14, KMT2D, KMT5A, KPNA4,
KRIT1, KRR1, LARS1, LHX1, LHX9, LIG3, LLPH, LNPEP, LRCH1, LRMDA, LRP1B, LRP4, LRP8, LRWD1, LSM6, LUC7L, LUZP2, LY75, LY75-CD302, LZIC, MACF1, MAF, MAFF, MAGI2, MAGI3,
MAGT1, MAML1, MAN1A1, MAP2K6, MAP3K1, MAP4K3, MAP9, MAPK6, MARCHF6, MASTL, MAT2B, MBD2, MBD5, MBNL3, MBTD1, MCL1, MEA1, MED12L, MED14, MEIS1, MEIS2, MELK, MEX3A, MEX3D, MFN1,
MGAT4B, MGAT5, MGLL, MIER3, MINDY2, MITF, MMP24, MMS22L, MOB3C, MOSPD1, MOSPD2, MPPED2, MRTFB, MSL2, MSRB3, MTDH, MTERF4, MTF2, MTMR2, MTSS2, MTX3, MXI1, MYCN, MYO10, MYO1C,
MYO1D, MYO9A, MYT1L, MZT1, NAA50, NADK2, NBEA, NBEAL1, NCOA3, NECAB1, NECTIN3, NEDD4L, NETO1, NETO2, NEXMIF, NFAT5, NFATC3, NFE2L3, NFIA, NHLH2, NIBAN2, NID2, NKX3-1, NKX6-1, NOG,
NPAT, NPBWR1, NPLOC4, NPNT, NR2C1, NR4A3, NRG1, NRIP3, NSG1, NSG2, NUCKS1, NUP37, ONECUT1, ONECUT2, ONECUT3, OSBPL6, OSR1, OSTF1, OTUD3, OTUD4, OTX2, PALS2, PANK3, PAPPA, PAPPA2,
PARD6B, PAX6, PBRM1, PBX1, PBX3, PCBP2, PCGF3, PDGFRA, PDLIM5, PDS5B, PELO, PFKP, PFN2, PGRMC2, PHIP, PHLDA1, PIK3CA, PIP4K2C, PIP4P2, PIP5K1B, PLAGL2, PLD1, PLEKHA7, PLEKHG7, PLEKHJ1,
PLPPR1, PLXNA2, PLXND1, POLR1F, POPDC1, POSTN, POT1, POU3F1, POU3F3, PPARGC1B, PPIP5K2, PPL, PPM1G, PPP3CA, PRDM10, PRDM16, PREX1, PRKCA, PRKG1, PROX1, PRP4K, PRRG4, PRUNE1, PTEN, PTGR3,
PTPDC1, PTPN4, PTPRB, PTPRD, PTS, PUM1, PUM2, PURA, QKI, QSER1, RAB11A, RAB11B, RAB11FIP5, RAB22A, RAB3GAP2, RAB43, RAB8B, RABGAP1, RAD51L3-RFFL, RANBP2, RANGRF, RAPGEF1, RAPSN, RASEF, RB1CC1,
RBBP6, RBBP8, RBM24, RBMS1, RC3H1, REPS2, RERE, REST, RETREG1, REV3L, RFFL, RGMA, RGMB, RGPD4, RGPD6, RGS17, RHOBTB1, RHOBTB3, RHOQ, RIC8B, RIMKLA, RIMS1, RLIM, RNF125, RNF128,
RNF150, RNF180, RNF217, ROBO1, ROCK1, ROCK2, ROR1, RORA, RP11-770J1.4, RPP14, RPS6KA3, RPS6KA4, RPS6KA5, RRAGD, RRM2B, RSF1, RSPO1, RTN1, RUNX1T1, RYBP, RYR2, SACS, SAMD12, SAMD8, SART3,
SCHIP1, SCN1A, SCN2A, SCOC, SEL1L3, SELENOK, SENP5, SEPTIN7, SERBP1, SETD1A, SETD2, SETD3, SETX, SGCD, SGMS1, SGTB, SH3D19, SH3KBP1, SH3RF3, SHC3, SHC4, SHISAL1, SIK2, SIX4, SLAIN1,
SLAIN2, SLC16A12, SLC16A9, SLC17A7, SLC22A23, SLC23A2, SLC24A2, SLC25A15, SLC25A16, SLC25A37, SLC2A13, SLC30A4, SLC30A7, SLC36A1, SLC4A4, SLC5A3, SLC67A2, SLC6A5, SLC6A6, SLC71A1, SLC7A11, SLIT1, SLITRK4, SLK, SMAD2,
SMAD5, SMCHD1, SMURF1, SNAP29, SNIP1, SNTB2, SNX16, SNX3, SNX6, SON, SORBS1, SORT1, SOWAHB, SOWAHC, SOX5, SP2, SP9, SPAG9, SPCS2, SPCS3, SPEN, SPOCK2, SPPL2A, SPRY3, SPSB1,
SPTBN1, SREBF1, SRF, SRGAP1, SSBP2, SSH1, ST6GALNAC3, ST6GALNAC6, ST8SIA2, ST8SIA4, STAG1, STAU1, STK11, STK35, STK38, STK38L, STON2, STOX2, STRBP, STRN3, STT3B, STYX, SUB1, SUCNR1, SUN1,
SURF4, SYAP1, SYDE2, SYNCRIP, SYNJ1, SYNPR, SYT14, SYT2, SYT7, TACC1, TAF3, TANC1, TANC2, TAOK2, TBC1D8B, TBC1D9, TCF12, TCF4, TCF7L1, TENM3, TFAP2B, TGFB2, TGFBR2, THAP2, TIAM1,
TIFAB, TLE4, TMEFF2, TMEM108, TMEM120B, TMEM158, TMEM184B, TMEM236, TMEM245, TMF1, TMOD1, TMTC1, TNFAIP3, TNFSF15, TNIK, TNKS2, TNRC6C, TNS1, TOGARAM2, TOX, TOX2, TP53BP2, TP53INP1, TPPP, TRAF1,
TRIM3, TRIM32, TRIM36, TRIOBP, TRIP10, TRIP11, TROAP, TRPC4, TRPC4AP, TSC22D2, TSPAN14, TSPAN3, TTC28, TTC39C, TTPA, TUT4, U2SURP, UAP1, UBE2J1, UBE2Z, UBE3C, UBL3, UBR3, UBXN7, UHMK1,
ULK1, UNKL, USP10, USP15, USP46, USP9X, UST, VANGL1, VASH2, VCL, VGLL4, VHL, VPS26A, VPS29, VSTM4, WASF3, WDR26, WDR5B, WNT11, WNT2B, XIAP, XPOT, YAF2, YTHDF3, YY1,
ZBTB20, ZBTB34, ZBTB37, ZBTB43, ZBTB47, ZBTB7A, ZBTB8A, ZBTB8B, ZC3H12C, ZCCHC14, ZCCHC2, ZFAND3, ZFHX4, ZFX, ZFYVE21, ZFYVE26, ZNF148, ZNF24, ZNF275, ZNF462, ZNF503, ZNF512B, ZNF516, ZNF664, ZNF703,
ZNF770, ZNF827, ZNF831
